# Recurrent urinary tract infections

Organism: Homo sapiens
Source: Human Phenotype Ontology gene annotations

Repeated infections of the urinary tract.

Genes with this phenotype in their diseases (169):
- ADNP (activity dependent neuroprotector homeobox): Helsmoortel-Van der Aa syndrome (ORPHA:404448, occasional); ADNP-related multiple congenital anomalies - intellectual disability - autism spectrum disorder (OMIM:615873, 2/10)
- AGXT: Primary hyperoxaluria type 1 (ORPHA:93598, occasional)
- ALG5: Autosomal dominant polycystic kidney disease (ORPHA:730, occasional)
- ALG9: Autosomal dominant polycystic kidney disease (ORPHA:730, occasional)
- ALMS1: Alström syndrome (ORPHA:64, occasional)
- AMN: Imerslund-Grasbeck syndrome type 2 (OMIM:618882, 1/8)
- APRT: Adenine phosphoribosyltransferase deficiency (ORPHA:976, occasional)
- ARL3: Joubert syndrome 35 (OMIM:618161, 2/4)
- ATP7A: Occipital horn syndrome (ORPHA:198, occasional)
- ATRX: X-linked alpha-thalassemia-intellectual disability syndrome (ORPHA:847, occasional)
- ATXN7L3: Harel-Tora neurodevelopmental syndrome (OMIM:621377, 1/1)
- BAZ1B: Williams syndrome (ORPHA:904, occasional)
- BCR: Distal 22q11.2 microdeletion syndrome (ORPHA:261330, occasional)
- BICC1: Autosomal dominant polycystic kidney disease (ORPHA:730, occasional)
- BLM (BLM RecQ like helicase): Bloom syndrome (ORPHA:125, occasional)
- BNC2: Posterior urethral valve (ORPHA:93110, very frequent)
- BRCA1 (BRCA1 DNA repair associated): Fanconi anemia (ORPHA:84, occasional)
- BRCA2 (BRCA2 DNA repair associated): Fanconi anemia (ORPHA:84, occasional)
- BRIP1: Fanconi anemia (ORPHA:84, occasional)
- BTK: Bruton-type agammaglobulinemia (OMIM:300755); isolated growth hormone deficiency type III (OMIM:307200)
- BUD23: Williams syndrome (ORPHA:904, occasional)
- CDC42BPB: Chilton-Okur-Chung neurodevelopmental syndrome (OMIM:619841, 1/14)
- CFI: complement factor I deficiency (OMIM:610984)
- CHRM3 (cholinergic receptor muscarinic 3): Prune belly syndrome (ORPHA:2970, frequent)
- CHRNA3: urinary bladder, atony of (OMIM:191800, 2/5)
- CIITA: MHC class II deficiency (OMIM:209920)
- CISD2: Wolfram syndrome (ORPHA:3463, frequent)
- CLDN16: renal hypomagnesemia 3 (OMIM:248250, 23/42)
- CLDN19: renal hypomagnesemia 5 with ocular involvement (OMIM:248190, 8/12)
- CLEC7A (C-type lectin domain containing 7A): Chronic mucocutaneous candidiasis (ORPHA:1334, occasional)
- CLIP2: Williams syndrome (ORPHA:904, occasional)
- CR2: immunodeficiency, common variable, 7 (OMIM:614699, 1/1)
- CREBBP: Rubinstein-Taybi syndrome due to 16p13.3 microdeletion (ORPHA:353281, occasional); Rubinstein-Taybi syndrome due to CREBBP mutations (ORPHA:353277, occasional)
- CRKL: Distal 22q11.2 microdeletion syndrome (ORPHA:261330, occasional)
- DNAJB11: Autosomal dominant polycystic kidney disease (ORPHA:730, occasional)
- DNAJC30: Williams syndrome (ORPHA:904, occasional)
- DYRK1A: DYRK1A-related intellectual disability syndrome due to 21q22.13q22.2 microdeletion (ORPHA:268261, occasional)
- DZIP1L: Autosomal recessive polycystic kidney disease (ORPHA:731, occasional)
- EFEMP2 (EGF-like fibulin extracellular matrix protein 2): Autosomal recessive cutis laxa type 1 (ORPHA:90349, occasional)
- EHMT1: Kleefstra syndrome 1 (OMIM:610253, 6/115)
- EIF4H: Williams syndrome (ORPHA:904, occasional)
- ELN: Williams syndrome (ORPHA:904, occasional); Williams-Beuren syndrome (OMIM:194050, frequent)
- EN1: ENDOVE SYNDROME, LIMB-BRAIN TYPE (OMIM:619218, 1/1)
- EP300: Rubinstein-Taybi syndrome due to EP300 haploinsufficiency (ORPHA:353284, occasional)
- ERCC4: Fanconi anemia (ORPHA:84, occasional)
- EXT1: Trichorhinophalangeal syndrome type 2 (ORPHA:502, occasional)
- FAAP100: Fanconi anemia (ORPHA:84, occasional)
- FANCA: Fanconi anemia (ORPHA:84, occasional)
- FANCB: Fanconi anemia (ORPHA:84, occasional)
- FANCC: Fanconi anemia (ORPHA:84, occasional)
- FANCD2: Fanconi anemia (ORPHA:84, occasional)
- FANCE: Fanconi anemia (ORPHA:84, occasional)
- FANCF: Fanconi anemia (ORPHA:84, occasional)
- FANCG: Fanconi anemia (ORPHA:84, occasional)
- FANCI: Fanconi anemia (ORPHA:84, occasional)
- FANCL: Fanconi anemia (ORPHA:84, occasional)
- FANCM: Fanconi anemia (ORPHA:84, occasional)
- FARSB: Rajab interstitial lung disease with brain calcifications 1 (OMIM:613658, 1/1)
- FBLN5: Autosomal recessive cutis laxa type 1 (ORPHA:90349, occasional)
- FEM1B: neurodevelopmental disorder with behavioral, ear, and skeletal abnormalities (OMIM:621263, 1/1)
- FKBP6: Williams syndrome (ORPHA:904, occasional)
- FLVCR1 (FLVCR choline and heme transporter 1): posterior column ataxia-retinitis pigmentosa syndrome (OMIM:609033); neurodevelopmental disorder with microcephaly, absent speech, and hypotonia (OMIM:621060, 1/1)
- FOCAD: liver disease, severe congenital (OMIM:619991, 1/14)
- FOXC2: Lymphedema-distichiasis syndrome (ORPHA:33001, occasional)
- FOXN1: T-cell immunodeficiency with thymic aplasia (ORPHA:83471, occasional)
- G6PC3: autosomal recessive severe congenital neutropenia due to G6PC3 deficiency (OMIM:612541, 4/12)
- GANAB (glucosidase II alpha subunit): Autosomal dominant polycystic kidney disease (ORPHA:730, occasional)
- GLI2: postaxial polydactyly-anterior pituitary anomalies-facial dysmorphism syndrome (OMIM:615849, 1/1)
- GRHPR: Primary hyperoxaluria type 2 (ORPHA:93599, frequent)
- GTF2I: Williams syndrome (ORPHA:904, occasional)
- GTF2IRD1: Williams syndrome (ORPHA:904, occasional)
- GTF2IRD2: Williams syndrome (ORPHA:904, occasional)
- HLA-B: Reactive arthritis (ORPHA:29207, occasional)
- HOXA13: hand-foot-genital syndrome (OMIM:140000, 4/5); Hand-foot-genital syndrome (ORPHA:2438, frequent)
- HPS6: Hermansky-Pudlak syndrome 6 (OMIM:614075, 1/4)
- HPSE2: Urofacial syndrome (ORPHA:2704, very frequent); urofacial syndrome type 1 (OMIM:236730)
- HSPA9: even-plus syndrome (OMIM:616854)
- IFT140: Autosomal dominant polycystic kidney disease (ORPHA:730, occasional)
- IGHG2: Recurrent infections associated with rare immunoglobulin isotypes deficiency (ORPHA:183675, occasional)
- IGKC: Recurrent infections associated with rare immunoglobulin isotypes deficiency (ORPHA:183675, occasional)
- IL17F: Chronic mucocutaneous candidiasis (ORPHA:1334, occasional)
- IL17RA (interleukin 17 receptor A): Chronic mucocutaneous candidiasis (ORPHA:1334, occasional)
- IL17RC (interleukin 17 receptor C): Chronic mucocutaneous candidiasis (ORPHA:1334, occasional)
- IL2RB: immunodeficiency 63 with lymphoproliferation and autoimmunity (OMIM:618495)
- ISL1: Classic bladder exstrophy (ORPHA:93930, frequent)
- KANSL1: Koolen-de Vries syndrome (OMIM:610443, very rare)
- KAT5: neurodevelopmental disorder with dysmorphic facies, sleep disturbance, and brain abnormalities (OMIM:619103, 1/3)
- KAT6A: autosomal dominant intellectual disability-craniofacial anomalies-cardiac defects syndrome (OMIM:616268, 1/4)
- KCTD1 (potassium channel tetramerization domain containing 1): Scalp-ear-nipple syndrome (ORPHA:2036, frequent)
- KNSTRN (kinetochore localized astrin (SPAG5) binding protein): Combined immunodeficiency with facio-oculo-skeletal anomalies (ORPHA:221139, frequent)
- LAMA3: Severe generalized junctional epidermolysis bullosa (ORPHA:79404, occasional)
- LAMB3: Severe generalized junctional epidermolysis bullosa (ORPHA:79404, occasional)
- LAMC2: Severe generalized junctional epidermolysis bullosa (ORPHA:79404, occasional)
- LIMK1: Williams syndrome (ORPHA:904, occasional)
- LMNB1: Adult-onset autosomal dominant leukodystrophy (ORPHA:99027, occasional)
- LRIG2: urofacial syndrome 2 (OMIM:615112); Urofacial syndrome (ORPHA:2704, very frequent)
- LRRC8C: telangiectasia, impaired intellectual development, microcephaly, metaphyseal dysplasia, eye abnormalities, and short stature (OMIM:621056, 1/2)
- LTBP1: Autosomal recessive cutis laxa type 1 (ORPHA:90349, occasional)
- MAD2L2: Fanconi anemia (ORPHA:84, occasional)
- MAN2B1: Alpha-mannosidosis, infantile form (ORPHA:309282, very rare)
- MAPK1: Distal 22q11.2 microdeletion syndrome (ORPHA:261330, occasional)
- MC2R: Familial glucocorticoid deficiency (ORPHA:361, very rare)
- MED12: cholestasis-pigmentary retinopathy-cleft palate syndrome (OMIM:301068, 4/4)
- METTL27: Williams syndrome (ORPHA:904, occasional)
- MINPP1: pontocerebellar hypoplasia, type 16 (OMIM:619527, 1/7)
- MLXIPL: Williams-Beuren syndrome (OMIM:194050, frequent)
- MNX1: Currarino syndrome (ORPHA:1552, very rare); Currarino triad (OMIM:176450)
- MRAP: Familial glucocorticoid deficiency (ORPHA:361, very rare)
- MSN: combined immunodeficiency due to moesin deficiency (OMIM:300988)
- MYL9: megacystis-microcolon-intestinal hypoperistalsis syndrome 4 (OMIM:619365, 1/1)
- NAE1: neurodevelopmental disorder with dysmorphic facies and ischiopubic hypoplasia (OMIM:620210, 2/4)
- NBN: Nijmegen breakage syndrome (OMIM:251260, 3/11)
- NCF1: Williams syndrome (ORPHA:904, occasional)
- NCF2: granulomatous disease, chronic, autosomal recessive, cytochrome b-positive, type 2 (OMIM:233710, 1/7)
- NEK8: Autosomal dominant polycystic kidney disease (ORPHA:730, occasional)
- NNT: Familial glucocorticoid deficiency (ORPHA:361, very rare)
- PALB2: Fanconi anemia (ORPHA:84, occasional)
- PAN2: developmental delay with variable cardiac and renal congenital anomalies and dysmorphic facies (OMIM:621384, 1/1)
- PIK3CD: Combined immunodeficiency with facio-oculo-skeletal anomalies (ORPHA:221139, frequent)
- PIK3CG: immunodeficiency 97 with autoinflammation (OMIM:619802, 1/1)
- PKD1: Autosomal dominant polycystic kidney disease (ORPHA:730, occasional)
- PKD2 (polycystin 2, transient receptor potential cation channel): Autosomal dominant polycystic kidney disease (ORPHA:730, occasional); polycystic kidney disease 2 (OMIM:613095)
- PKHD1: Autosomal recessive polycystic kidney disease (ORPHA:731, occasional)
- PNP: purine nucleoside phosphorylase deficiency (OMIM:613179)
- POLR3A: Wiedemann-Rautenstrauch syndrome (ORPHA:3455, occasional)
- POLR3GL: short stature, oligodontia, dysmorphic facies, and motor delay (OMIM:619234, 1/3)
- PPFIA3: PPFIA3-related neurodevelopmental disorder (OMIM:621122, 1/6)
- PRKCD: autoimmune lymphoproliferative syndrome, type III caused by mutation in PRKCD (OMIM:615559, 1/1)
- PRMT7: short stature-brachydactyly-obesity-global developmental delay syndrome (OMIM:617157, 1/1)
- RAD21: Trichorhinophalangeal syndrome type 2 (ORPHA:502, occasional)
- RAD51: Fanconi anemia (ORPHA:84, occasional)
- RAD51C: Fanconi anemia (ORPHA:84, occasional)
- RBSN: congenital myelofibrosis with anemia, neutropenia, developmental delay, and ocular abnormalities (OMIM:620939, 1/1)
- RELB: immunodeficiency 53 (OMIM:617585, 1/3)
- RFC2: Williams syndrome (ORPHA:904, occasional)
- RFWD3: Fanconi anemia (ORPHA:84, occasional)
- RNU7-1: Aicardi-Goutieres syndrome 9 (OMIM:619487, 2/16)
- RTN2 (reticulon 2): hereditary spastic paraplegia 12 (OMIM:604805, 1/3)
- SAMD9: MIRAGE syndrome (OMIM:617053, 2/11)
- SATB1: KOHLSCHUTTER-TONZ SYNDROME-LIKE (OMIM:619229, 2/25)
- SLC35C1: Leukocyte adhesion deficiency type II (ORPHA:99843, occasional)
- SLC3A1: cystinuria (OMIM:220100)
- SLC46A1: Hereditary folate malabsorption (ORPHA:90045, occasional)
- SLC5A2: Familial renal glucosuria (ORPHA:69076, occasional)
- SLC7A9: cystinuria (OMIM:220100)
- SLX4 (SLX4 structure-specific endonuclease subunit): Fanconi anemia (ORPHA:84, occasional)
- SMARCA2: blepharophimosis-impaired intellectual development syndrome (OMIM:619293, 1/13)
- SOX17: vesicoureteral reflux 3 (OMIM:613674, 1/4)
- STAR: Familial glucocorticoid deficiency (ORPHA:361, very rare)
- STIM1: combined immunodeficiency due to STIM1 deficiency (OMIM:612783, 1/3)
- STX1A: Williams syndrome (ORPHA:904, occasional)
- TBK1: autoinflammation with arthritis and vasculitis (OMIM:620880, 1/1)
- TBL2 (transducin beta like 2): Williams syndrome (ORPHA:904, occasional)
- THOC6: THOC6-related developmental delay-microcephaly-facial dysmorphism syndrome (ORPHA:363444, frequent); THOC6-related developmental delay-microcephaly-facial dysmorphism syndrome (OMIM:613680, 2/4)
- TMEM270: Williams syndrome (ORPHA:904, occasional)
- TNXB: vesicoureteral reflux 8 (OMIM:615963, 8/8)
- TOP2B: B-cell immunodeficiency, distal limb anomalies, and urogenital malformations (OMIM:609296, 1/1)
- TP63 (tumor protein p63): Classic bladder exstrophy (ORPHA:93930, frequent)
- TRAF3IP2 (TRAF3 interacting protein 2): Chronic mucocutaneous candidiasis (ORPHA:1334, occasional)
- TRAIP: Seckel syndrome 9 (OMIM:616777)
- TRPS1: Trichorhinophalangeal syndrome type 2 (ORPHA:502, occasional)
- TXNRD2 (thioredoxin reductase 2): Familial glucocorticoid deficiency (ORPHA:361, very rare)
- UBAP2L: neurodevelopmental disorder with impaired language, behavioral abnormalities, and dysmorphic facies (OMIM:620494, 2/2)
- UBE2T: Fanconi anemia (ORPHA:84, occasional)
- VPS37D: Williams syndrome (ORPHA:904, occasional)
- WASF1: neurodevelopmental disorder with absent language and variable seizures (OMIM:618707, 2/5)
- WFS1: Wolfram syndrome (ORPHA:3463, frequent)
- XRCC2: Fanconi anemia (ORPHA:84, occasional)
- ZNF699: DEGCAGS syndrome (OMIM:619488, 1/13)

Genes in whose patients this phenotype was looked for and not seen (2):
- COL6A1 (collagen type VI alpha 1 chain): Bethlem myopathy 1A (OMIM:158810, 0/1)
- ATP6V1B1 (ATPase H+ transporting V1 subunit B1): renal tubular acidosis, distal, 2, with progressive sensorineural hearing loss (OMIM:267300, 0/1)

Further genes annotated to more specific terms (1):
- PEPD (peptidase D)

Identifier: HP:0000010
Synonyms: Frequent urinary tract infections; Recurrent UTIs; Repeated bladder infections; Repeated urinary tract infections; Urinary tract infections; Urinary tract infections, recurrent
Parent terms: is a Recurrent infections; is a Unusual genitourinary infection
Child terms with annotated genes: Recurrent cystitis (2)
